Set: envelope
Species: Homo sapiens
Database: Harmonizome dataset LOCATE Curated Protein Localization Annotations
Description: A multilayered structure surrounding all or part of a cell; encompasses one or more lipid bilayers, and may include a cell wall layer; also includes the space between layers. (Gene Ontology, GO_0031975)
Link: http://locate.imb.uq.edu.au/searchpages/HumanGO:0031975.shtml
Set type: cellular component
Association: protein-cellular component associations from low-throughput or high-throughput protein localization assays
Measurement: association by data aggregation

Genes (90):
- NUP93 (nucleoporin 93)
- LMNA (lamin A/C)
- LMNB1 (lamin B1)
- FAR1 (fatty acyl-CoA reductase 1)
- ANLN (anillin, actin binding protein)
- EMC2 (ER membrane protein complex subunit 2)
- SPCS2 (signal peptidase complex subunit 2)
- PTGER3 (prostaglandin E receptor 3)
- FYTTD1 (forty-two-three domain containing 1)
- RPL8 (ribosomal protein L8)
- PREX2 (phosphatidylinositol-3,4,5-trisphosphate dependent Rac exchange factor 2)
- LBR (lamin B receptor)
- PSEN2 (presenilin 2)
- KPNB1 (karyopherin subunit beta 1)
- TPO (thyroid peroxidase)
- SREBF1 (sterol regulatory element binding transcription factor 1)
- EMD (emerin)
- PRPH (peripherin)
- MTMR6 (myotubularin related protein 6)
- HSD17B12 (hydroxysteroid 17-beta dehydrogenase 12)
- NUP210 (nucleoporin 210)
- HNRNPH1 (heterogeneous nuclear ribonucleoprotein H1)
- PPP4R3B (protein phosphatase 4 regulatory subunit 3B)
- QARS
- ATP2A3 (ATPase sarcoplasmic/endoplasmic reticulum Ca2+ transporting 3)
- NARF (nuclear prelamin A recognition factor)
- NUP42 (nucleoporin 42)
- BIK (BCL2 interacting killer)
- SYNE2 (spectrin repeat containing nuclear envelope protein 2)
- POM121L9P (POM121 transmembrane nucleoporin like 9, pseudogene)
- NXF2 (nuclear RNA export factor 2)
- AIF1L (allograft inflammatory factor 1 like)
- SUN1 (Sad1 and UNC84 domain containing 1)
- NUP188 (nucleoporin 188)
- AKT1S1 (AKT1 substrate 1)
- TMEM43 (transmembrane protein 43)
- AAAS (aladin WD repeat nucleoporin)
- ATP5F1B (ATP synthase F1 subunit beta)
- MGST1 (microsomal glutathione S-transferase 1)
- SRPRA (SRP receptor subunit alpha)
- SHISA5 (shisa family member 5)
- FAM156A (family with sequence similarity 156 member A)
- SACM1L (SAC1 like phosphatidylinositide phosphatase)
- DDX19A (DEAD-box helicase 19A)
- PRICKLE1 (prickle planar cell polarity protein 1)
- TOR1A (torsin family 1 member A)
- DNAJC30 (DnaJ heat shock protein family (Hsp40) member C30)
- HAX1 (HCLS1 associated protein X-1)
- TNPO1 (transportin 1)
- IL4I1 (interleukin 4 induced 1)
- SEC13 (SEC13 homolog, nuclear pore and COPII component)
- NXF1 (nuclear RNA export factor 1)
- DNAAF5 (dynein axonemal assembly factor 5)
- AKAP6 (A-kinase anchoring protein 6)
- IFI27 (interferon alpha inducible protein 27)
- NDC1 (NDC1 transmembrane nucleoporin)
- SIGMAR1 (sigma receptor chaperone 1)
- NUP153 (nucleoporin 153)
- DNASE1 (deoxyribonuclease 1)
- RACGAP1 (Rac GTPase activating protein 1)
- SUMO2 (small ubiquitin like modifier 2)
- KPNA4 (karyopherin subunit alpha 4)
- NUP35 (nucleoporin 35)
- SUN2 (Sad1 and UNC84 domain containing 2)
- DDX19B (DEAD-box helicase 19B)
- CANX (calnexin)
- BNIP2 (BCL2 interacting protein 2)
- PSMF1 (proteasome inhibitor subunit 1)
- TRAF3 (TNF receptor associated factor 3)
- PLPP7 (phospholipid phosphatase 7 (inactive))
- TTLL5 (tubulin tyrosine ligase like 5)
- CTSB (cathepsin B)
- RANBP2 (RAN binding protein 2)
- GET4 (guided entry of tail-anchored proteins factor 4)
- RUSC1 (RUN and SH3 domain containing 1)
- DDX5 (DEAD-box helicase 5)
- SCARA3 (scavenger receptor class A member 3)
- NUP37 (nucleoporin 37)
- MYADML (myeloid associated differentiation marker like (pseudogene))
- SFPQ (splicing factor proline and glutamine rich)
- POLR2M (RNA polymerase II subunit M)
- PNKD (PNKD metallo-beta-lactamase domain containing)
- GCOM1 (GCOM1, MYZAP-POLR2M combined locus)
- NUP62 (nucleoporin 62)
- EFTUD2 (elongation factor Tu GTP binding domain containing 2)
- RACK1 (receptor for activated C kinase 1)
- TMPO (thymopoietin)
- NUP88 (nucleoporin 88)
- GLE1 (GLE1 RNA export mediator)
- SPCS2P4 (signal peptidase complex subunit 2 pseudogene 4)
